Set: RESPONSE TO CITALOPRAM OR ESCITALOPRAM IN DEPRESSION
Species: Homo sapiens
Database: Enrichr library GWAS Catalog 2025
Set type: genes mapped to variants associated with a trait
Resource: https://www.ebi.ac.uk/gwas

Genes (10):
- ATP5MK (ATP synthase membrane subunit k)
- TIMCC (TIM double twin CX3C motif chaperone)
- APBB2 (amyloid beta precursor protein binding family B member 2)
- SPSB4 (splA/ryanodine receptor domain and SOCS box containing 4)
- TGFA (transforming growth factor alpha)
- SCN3B (sodium voltage-gated channel beta subunit 3)
- PLPPR4 (phospholipid phosphatase related 4)
- ZNF202 (zinc finger protein 202)
- PALMD (palmdelphin)
- TFAP2D (transcription factor AP-2 delta)
